microRNA set: AGGGCCC
Species: Mus musculus
Database: miEAA, miRBase Seed family mature

microRNAs (1):
- mmu-miR-7064-3p
